GO term: regulation of cytokine-mediated signaling pathway
Species: Rattus norvegicus
Database: Gene Ontology annotations
Description: Any process that modulates the frequency, rate or extent of the cytokine mediated signaling pathway.
Identifier: GO:0001959
Synonyms: regulation of cytokine and chemokine mediated signaling pathway; regulation of cytokine mediated signaling pathway; regulation of cytokine mediated signalling pathway
Parent terms: is a regulation of signal transduction; is a regulation of response to cytokine stimulus
Regulates: regulates cytokine-mediated signaling pathway
Child terms with annotated genes: negative regulation of cytokine-mediated signaling pathway (113); positive regulation of cytokine-mediated signaling pathway (64); regulation of tumor necrosis factor-mediated signaling pathway (74); regulation of type II interferon-mediated signaling pathway (13); regulation of type I interferon-mediated signaling pathway (43); regulation of chemokine-mediated signaling pathway (14); regulation of interleukin-6-mediated signaling pathway (16); regulation of Kit signaling pathway (2); regulation of interleukin-2-mediated signaling pathway (2); regulation of prolactin signaling pathway (1); regulation of interleukin-4-mediated signaling pathway (6); regulation of macrophage colony-stimulating factor signaling pathway (4); regulation of interleukin-17-mediated signaling pathway (2); regulation of macrophage migration inhibitory factor signaling pathway (3); regulation of interleukin-18-mediated signaling pathway (4); regulation of interleukin-1-mediated signaling pathway (11)
Aspect: biological process
Evidence codes: IEA electronic annotation; IMP mutant phenotype; ISO sequence orthology; ISS sequence or structural similarity

Genes annotated directly (4):
- Cd24 (CD24 molecule): involved in, ISO; ISS PMID:16390867
- Irak1 (interleukin-1 receptor-associated kinase 1): involved in, IEA; ISO
- Irak2 (interleukin-1 receptor-associated kinase 2): involved in, IEA; ISO
- Ly96 (lymphocyte antigen 96): involved in, IMP PMID:21849156

Further genes annotated to more specific terms (191):
Ackr5, Adam10, Adam17, Adar, Adipoq, Angpt1, Anxa4, Apoa1, Arg1, Axl, Birc7, C1qtnf4, Cactin, Casp1, Casp4, Cav1, Ccdc3, Ccl5, Cd300lf, Cd40, Cd74, Cd83, Cdc37, Cdk5r1, Cish,
Cldn18, Cnot7, Cpne1, Crebrf, Csf1, Cxcr4, Cyld, Dcst1, Dicer1, Dnaja3, Ecm1, Edn1, Eif4e2, Ext1, Ezr, F2rl1, Fadd, Gas6, Gfi1, Gigyf2, Gps2, H2bc12, H2bc12l1, H2bc14, H2bc18,
H2bc21, H2bc27, H2bc3, H2bc6, H2bc8, H2bcl1, H2bcl2, Hif1a, Hipk1, Hist1h2bo, Hist1h2bq, Hpx, Hspa1a, Hspa1b, Ikbke, Il1r1, Il1r2, Il1rn, Il36rn, Il6, Il6st, Il7, Irak3, Irf3, Irf7,
Irgm, Isg15, Laptm5, Lsm14a, Mavs, Med1, Mettl3, Mir101-2, Mir101a, Mir125a, Mir125b1, Mir125b2, Mir130a, Mir146a, Mir152, Mir20a, Mir21, Mir26a1, Mir27a, Mir27b, Mir29b-3, Mir29b1, Mir29b2, Mir98, Mir99a,
Mirlet7a-2, Mirlet7a1, Mirlet7c-1, Mirlet7c-2, Mmp12, Mmp8, Mul1, Naip6, Nkiras1, Nkiras2, Nlrc5, Nlrp6, Nol3, Nr1h4, Nrdc, Oas1a, Oas3, Otop1, Otud4, Otulin, Padi2, Pafah1b1, Palm3, Parp14, Parp9,
Peli3, Pias3, Pias4, Pparg, Ppp2cb, Prkn, Ptpn2, Ptprc, Ptprf, Pycard, Rabgef1, Rbm47, Rffl, Ripk1, Ripk2, Rnf113a1, Rnf185, Rnf220, Robo1, Samhd1, Sh2b3, Sharpin, Sigirr, Slit2, Slit3,
Smim30, Sorl1, Spata2, Sphk1, Stap1, Stat2, Sting1, Syk, Tank, Tax1bp1, Tbk1, Ticam2, Tjp2, Tmc8, Tnfrsf11b, Tnfrsf1a, Traf2, Traip, Trem2, Trex1, Trim27, Trim32, Trim41, Trim44, Trim56,
Trim6, Tslp, Ttll12, Txk, Ube2k, Usp18, Usp25, Usp27x, Usp29, Usp7, Vrk2, Wnt5a, Xiap, Ythdf2, Ythdf3, Zbp1
